# hsa-miR-4781-3p

Organism: Homo sapiens
Source: DIANA-TarBase v9

Targets supported by HITS-CLIP (144):
DICER1, RNF2, PTPRZ1, TBCD, PCNX1, PRPF40A, UBALD2, EFL1, IFT57, NUAK2, ROBO2, FBXL20, DRC4, RBM25, EPHA4, PAPOLA, TMEM242, HSP90AB1, RTN4RL1, DLG3, AFDN, BAZ2B, MARCHF9, ZNF282, TGOLN2,
MGAT5, ZBTB18, IPO9, ELL2, MAN2B1, EML5, SEPTIN9, ATL1, ARHGEF10L, NUP133, SRGAP1, THBS1, ARPC5, FYCO1, KCNK17, DDX6, MAP2K4, SIRT1, RIF1, MYO1B, NSD3, AUP1, CDKL5, NTS, TAOK1,
POM121C, H2AC14, NFE2L1, ELF2, CACNA1D, ANO10, SPMIP4, SPTBN2, HIPK3, BTBD3, SAR1B, KIAA1191, XPO1, KRT8, ANKRD13A, TNRC6C, CAND1, JUN, LRP1, LRP6, USP40, GALNT1, RAB2A, MYOF, STT3B,
SSRP1, TNPO1, RAB1A, CAPRIN2, RPL32, SPECC1, REV3L, UGDH, NCAM1, CPT2, SRRM2, ADGRL1, SP3, DYRK1A, TOPBP1, ZBTB41, USP34, BACH2, CLIP3, ARFGEF3, HOOK1, APP, ZNF609, TTYH1, SYNGAP1,
PLPPR4, CDKN2AIP, TP53INP1, USP38, GPM6A, ATG9A, PAM, NBEA, PHC2, RRAGA, PRPF3, STXBP1, ANKS1B, USP33, IQSEC1, RPS5, UTRN, SYT16, BCL2, FCHO2, KIAA0319L, MMP24, ANKRD10, DYNC1I1, KANSL1,
ZCCHC24, CNR1, TBR1, PPP2CB, TSN, SUV39H2, CHD7, FUBP1, GATAD1, NLK, NAV2, ITM2B, DUOX2, PRICKLE2, PCF11, KDM2A, STK39, CDV3, PSME3
